Gene list: neural plate formation
Species: Danio rerio
Database: FishEnrichr library Phenotype GeneRIF
Set type: genes linked to the term through PubMed papers that mention both

Genes (10):
- akt1 (AKT serine/threonine kinase 1)
- cdx4 (caudal type homeobox 4)
- chrd (chordin)
- dkk1b (dickkopf WNT signaling pathway inhibitor 1b)
- epb41l5 (erythrocyte membrane protein band 4.1 like 5)
- hoxb1b (homeobox B1b)
- mib1 (MIB E3 ubiquitin protein ligase 1)
- pou5f3 (POU domain, class 5, transcription factor 3)
- tcf7l1a (transcription factor 7 like 1a)
- znfl1 (zinc finger-like gene 1)
